GO term: pyrimidine nucleotide-sugar transmembrane transport
Species: Candidozyma auris
Database: Gene Ontology annotations
Description: The process in which a pyrimidine nucleotide-sugar is transported across a membrane. Pyrimidine nucleotide-sugars are pyrimidine nucleotides in glycosidic linkage with a monosaccharide or monosaccharide derivative.
Identifier: GO:0090481
Synonyms: pyrimidine nucleotide-sugar membrane transport
Parent terms: is a nucleotide-sugar transmembrane transport
Child terms with annotated genes: UDP-glucose transmembrane transport (1)
Aspect: biological process
Evidence codes: IEA electronic annotation

Genes annotated directly (1):
- B9J08_001804: acts upstream of or within, IEA

Further genes annotated to more specific terms (1):
- B9J08_004745
